Organism: Danio rerio
Source: Gene Ontology annotations
Aspect: biological process
Evidence codes: IBA biological aspect of ancestor; IMP mutant phenotype

Genes annotated directly (1):
- srm: acts upstream of or within, IMP PMID:27215328 | involved in, IBA

GO term: spermidine biosynthetic process
The chemical reactions and pathways resulting in the formation of spermidine, N-(3-aminopropyl)-1,4-diaminobutane.
Identifier: GO:0008295
Synonyms: spermidine anabolism; spermidine biosynthesis; spermidine formation; spermidine synthesis
Parent terms: is a polyamine biosynthetic process; is a spermidine metabolic process
